# phosphatidylinositol-4-phosphate binding

Organism: Dictyostelium discoideum
Source: Gene Ontology annotations
Aspect: molecular function
Evidence codes: IDA direct assay; IEA electronic annotation

Binding to phosphatidylinositol-4-phosphate, a derivative of phosphatidylinositol in which the inositol ring is phosphorylated at the 4' position.

Genes annotated directly (3):
- cpnC (copine C): enables, IDA PMID:30012091
- DDB_G0288371 (Golgi phosphoprotein 3 family protein): enables, IEA
- rpkA (G-protein-coupled receptor family protein): enables, IDA PMID:22073313

Identifier: GO:0070273
Parent terms: is a anion binding; is a phosphatidylinositol phosphate binding
